Organism: Danio rerio
Source: Gene Ontology annotations
Aspect: biological process
Evidence codes: IBA biological aspect of ancestor; IEA electronic annotation

Genes annotated directly (4):
- tdp1 (tyrosyl-DNA phosphodiesterase 1): involved in, IEA
- aptx (aprataxin): involved in, IBA
- pnkp (polynucleotide kinase 3'-phosphatase): involved in, IBA
- xrcc1 (X-ray repair complementing 1): involved in, IEA

GO term: single strand break repair
The repair of single strand breaks in DNA. Repair of such breaks is mediated by the same enzyme systems as are used in base excision repair.
Identifier: GO:0000012
Parent terms: is a DNA repair
